# Mouse Motor Cortex-cluster-Sst+ Tac2+ GABAergic Neuron

Organism: Mus musculus
Source: Enrichr library Azimuth 2023
Set type: marker genes of a cell type
Resource: https://azimuth.hubmapconsortium.org/

Genes (9):
- Grin3a (glutamate receptor ionotropic, NMDA3A)
- Nxph1 (neurexophilin 1)
- Ndnf (neuron-derived neurotrophic factor)
- Crh (corticotropin releasing hormone)
- Sst (somatostatin)
- Myo1b (myosin IB)
- Rgs6 (regulator of G-protein signaling 6)
- Kcnh8 (potassium voltage-gated channel, subfamily H (eag-related), member 8)
- Galntl6 (UDP-N-acetyl-alpha-D-galactosamine:polypeptide N-acetylgalactosaminyltransferase-like 6)
